PDE6C (Homo sapiens): relations recorded in MSigDB transcription factor motif sets

PDE6C has its expression controlled by ETS2; FOXO4; PITX2; SRY.